phosphatidylinositol-3-phosphate biosynthetic process
Candida dubliniensis CD36, Gene Ontology annotations

The chemical reactions and pathways resulting in the formation of phosphatidylinositol-3-phosphate, a phosphatidylinositol monophosphate carrying the phosphate group at the 3-position.

Identifier: GO:0036092
Synonyms: phosphatidylinositol-3-phosphate anabolism; phosphatidylinositol-3-phosphate biosynthesis; phosphatidylinositol-3-phosphate formation; phosphatidylinositol-3-phosphate synthesis; PI(3)P biosynthesis; PtdIns3P biosynthesis
Parent terms: is a phosphatidylinositol phosphate biosynthetic process
Aspect: biological process
Evidence codes: IEA electronic annotation

Genes annotated directly (1):
- VPS34 (phosphatidylinositol 3-kinase): acts upstream of or within, IEA
